lens capsule
Danio rerio, ZFIN single-gene phenotypes, by affected structure or process

The lens capsule is a modified basement membrane that completely surrounds the ocular lens.

Identifier: ZFA:0005574
Parent terms: is a anatomical entity; is a acellular anatomical structure; part of lens
Aspect: zebrafish anatomy

Genes whose perturbation gives this phenotype (9):
- alx1 (ALX homeobox 1): (structure) alx1<uw2016/uw2016> ZDB-PUB-220211-5
- crb2b (crumbs cell polarity complex component 2b): (displaced to cornea) crb2b<cbg16/cbg16> ZDB-PUB-200129-5; (increased thickness) crb2b<cbg16/cbg16> ZDB-PUB-200129-5; (folded) crb2b<cbg16/cbg16> ZDB-PUB-200129-5
- ints1 (integrator complex subunit 1): (increased thickness) ints1<s4002a/+> ZDB-PUB-190110-2; (increased thickness) ints1<s4002b/+> ZDB-PUB-190110-2
- occ: (broken) occ<w234/w234> (AB) ZDB-PUB-170420-6; (disorganized) occ<w234/w234> (AB) ZDB-PUB-170420-6; (decreased thickness) occ<w234/w234> (AB) ZDB-PUB-170420-6
- p4htmb (prolyl 4-hydroxylase, transmembrane b): (basement membrane broken) WT + MO1-p4htmb ZDB-PUB-101027-9; (basement membrane decreased thickness) WT + MO1-p4htmb ZDB-PUB-101027-9
- pitx2 (paired-like homeodomain 2): (morphology) pitx2<mw709/mw709> ZDB-PUB-180306-7
- plod3 (procollagen-lysine, 2-oxoglutarate 5-dioxygenase 3): (malformed) plod3<vu222/vu222> ZDB-PUB-231111-3; (malformed) plod3<vu222/vu222> ZDB-PUB-191102-11; (extracellular matrix patchy) plod3<vu222/vu222> ZDB-PUB-191102-11
- uhrf1 (ubiquitin-like with PHD and ring finger domains 1): (absent) uhrf1<hi3020Tg/hi3020Tg> ZDB-PUB-101209-12
- unm_t32234: (deformed) unm_t32234<t32234/t32234> ZDB-PUB-101122-13
